HR (HR lysine demethylase and nuclear receptor corepressor)
Homo sapiens, RegNetwork

Targets (6):
- HMGB1 (high mobility group box 1)
- HDAC1 (histone deacetylase 1)
- HDAC3 (histone deacetylase 3)
- HDAC5 (histone deacetylase 5)
- VDR (vitamin D receptor)
- OLR1 (oxidized low density lipoprotein receptor 1)
